regulation of mitotic cell cycle spindle assembly checkpoint
Arabidopsis thaliana, Gene Ontology annotations

Any process that modulates the rate, frequency, or extent of the mitotic cell cycle spindle assembly checkpoint, a cell cycle checkpoint that delays the metaphase/anaphase transition of a mitotic nuclear division until the spindle is correctly assembled and chromosomes are attached to the spindle.

Identifier: GO:0090266
Parent terms: is a regulation of mitotic nuclear division; is a regulation of mitotic sister chromatid separation; is a regulation of mitotic metaphase/anaphase transition; is a regulation of mitotic sister chromatid segregation; is a regulation of mitotic spindle checkpoint
Regulates: regulates mitotic spindle assembly checkpoint signaling
Aspect: biological process
Evidence codes: IEA electronic annotation

Genes annotated directly (1):
- AT5G63135 (transcription termination factor): involved in, IEA
